# HSPB8-related autosomal dominant distal axonal motor neuropathy-myofibrillar myopathy syndrome

Organism: Homo sapiens
Source: Orphanet rare diseases and associated genes

A rare genetic neuromuscular disease characterized by length-dependent axonal motor neuropathy predominantly affecting the lower limbs, in combination with a myopathy with morphological features of myofibrillar myopathy with aggregates and rimmed vacuoles. Age of onset is typically in the second to third decade of life. Patients present with slowly progressive muscle weakness and atrophy initially affecting the distal lower limbs and later progressing to involve proximal limbs and also truncal muscles. There is no involvement of respiratory and cardiac muscles.

Associated genes (1):
- HSPB8 (heat shock protein family B (small) member 8): disease-causing germline mutation(s), PMID:26718575

Identifier: ORPHA:476093
Parent terms: is a Autosomal dominant distal hereditary motor neuropathy; is a Autosomal dominant distal myopathy; is a Myofibrillar myopathy
